ZNF221 (zinc finger protein 221)
Homo sapiens, ChEA3 tissue library, hematopoietic

Content: genes co-expressed with the factor in samples of this tissue

Co-expressed genes (300):
SLC28A2, CTC-543D15.1, GGT6, MOGAT3, HAP1, SLC1A6, TMEM130, TCF23, PIGR, ADAM29, RP11-680E19.1, P2RX5-TAX1BP3, SH2D3A, YWHAQP5, SLC29A4, NPFFR1, CHST6, DRAXIN, MYH7B, ARHGEF4, CA5A, VSTM4, NR1I3, Z97634.3, APOC1P1,
SULT2A1, ZNF843, SAMD5, TYRO3, AC073065.3, DENND2C, FFAR4, SLC7A14, FUT2, PDE4C, PLA2G4C, EEF1A1P13, CCDC27, SSTR2, AGMAT, RNF207, RPS3AP5, ACKR2, CCDC40, CFAP74, CA6, RPS3AP26, DMC1, MKRN9P, PLPP2,
CEP76, CYP1A2, CRB1, ZNF382, RPL21P122, MOBP, SCN3B, DACT3, FBXO27, TSPAN10, SCIN, USHBP1, AC016712.1, CELA2A, CCDC38, GLB1L3, RSPH10B, C3orf70, RP11-15G8.1, RP11-382D8.5, TSLIG3C, MAS1, ONECUT3, TIPE1, PRR27,
KCTD19, HAMP, RSPH10B2, SYP, FER1L4, IQANK1, ALDH8A1, ZDHHC8BP, POPDC1, SLC25A42, SLC39A5, HSPE1P10, BNIP3P28, SLC30A2, HES2, EEF1A1P11, KCNK3, RIMS2, TFAP4, FBXW10, RAB36, TTC16, RPLP0P2, SYNPO2L, RP1-278E11.3,
CEACAM19, ACER1, CATSPERG, TINCR, RP13-130D24.1, PSMD10P2, DENND2A, PRELP, ZNF674, RP5-961K14.2, CX3CL1, RP11-231P20.2, PRKN, GTF2IRD1, LGI1, RP11-44F14.1, CFAP221, RBFOX3, STRA6, CFAP418, ACOXL, KLC3, EEF1A1P6, TRIM16L, RPS3AP6,
BMPR1A, EEF1A1P9, AC073657.1, RP1-296G17.3, EEF1A1P19, SIM2, KSR2, PRELID3A, TRPV3, HMCN2, TACC2, C2orf92, TINAGL1, E2F3P2, RPL21P135, GHR, DISP2, CATSPERB, CEP126, RP11-484L7.1, LYRM7, TMEM213, AKR1D1, ABCB5, AIPL1,
HOGA1, CPT1C, MAPT, ODAPH, CDON, CIBAR1P2, DSG3, RP1-34L19.1, RP11-290L7.5, HTR1D, ZFP14, DFFB, WDR31, PRSS27, RNF222, BCAS4, AL354828.1, STMND1, RERG, CHDH, MCMDC2, IYD, PCDHGA8, RP11-339B9.1, CA14,
HMGB1P39, DNAL1, BSND, ZNF969P, PCDHA10, ASB18, TNNT2, C6orf141, ZNF527, FBLIM1, ADAMTS4, NLRP8, FOXI3, RPL7P23, TMEM78, AC005176.2, RP11-492D6.3, PTGIS, PLA2G4D, NDE1P2, MARVELD3, SLC19A4P, CABP4, EEF1A1P8, CORIN,
CYP2B7P, SLC6A4, RND1, KCNJ5, AS3MT, IGSF1, IL17RD, RP11-355O1.7, ZNF774, LRRC74BNL, CNN1, LRRC56, KIRREL3, ZNF526, HERC2P8, MTFMT, LRRC36, COX18, LASP1NB, PCDHA9, SLC51A, FLT3LG, CTD-2192J16.15, ARHGDIG, SCRG1,
MPPED2, LRRD1, ALDH7A1, RP11-69L16.5, AC083899.1, CD209, FFAR2, NICN1, CHRNB4, MYT1L, CYP3A43, MYO15A, CTRC, C9orf85, CYP4B1, AC012454.4, PCDHB1, AC010468.1, NANOG, EEF1A1P22, HERC2P5, AC110926.4, NANOGP1, SPIRE2, SPATA21,
RP11-58E21.1, SLC52A1, LRRC74B, TMEM191C, UGT1A1, A1BG, SLC25A16, ITIH5, CTD-2554C21.2, AL365202.1, FGFR2, FGD5P1, TMEM52B, ZNF713, MRPS17P1, TNNI1, DMBT1L1, CCDC198, SEC14L5, HNRNPA1L3, DNAH7, RPL15P3, RPS6P20, TRMT10B, ZBTB8B,
GJC1, MLPH, GIN1, C2CD4A, ACBD7, PKD1L2, IL12RB1, STAC2, PGBD5, TAC4, TIPE3, RP11-347C12.3, TPTE2P2, MITD1, PGA3, FITM2, C2orf80, BMP7, TLCD2, SMYD4, CCR4, ZNF483, DNAJC22, SLC16A10, WDR17
